# Subperiosteal bone formation

Organism: Homo sapiens
Source: Human Phenotype Ontology gene annotations

The formation of new bone along the cortex and underneath the periosteum of a bone.

Genes with this phenotype in their diseases (4):
- COL1A1 (collagen type I alpha 1 chain): Caffey disease (OMIM:114000, 3/3)
- TRPV6 (transient receptor potential cation channel subfamily V member 6): hyperparathyroidism, transient neonatal (OMIM:618188, 1/6)
- FAM20C (FAM20C golgi associated secretory pathway kinase): lethal osteosclerotic bone dysplasia (OMIM:259775, 7/7)
- GALNT3 (polypeptide N-acetylgalactosaminyltransferase 3): tumoral calcinosis, hyperphosphatemic, familial, 1 (OMIM:211900)

Identifier: HP:0031485
Synonyms: Periosteal reaction
Parent terms: is a Abnormal periosteum morphology
